Set: LINC02061
Species: Homo sapiens
Database: Enrichr library lncHUB lncRNA Co-Expression
Set type: genes whose expression correlates most with the named gene across public RNA-seq samples
Resource: https://amp.pharm.mssm.edu/lnchub/

Genes (100):
SLC22A13 PDZK1 SLC34A3 EMCN GLYAT GPX3 OVCH2 CTXN3 RNF212B CUBN HIBCH DNAJC16 NOX4 SUCLG1 EHHADH SLC34A1 ACOT11 AXDND1 SLC7A7 NPR3 CALB1 BKGD ACADM CMBL HOGA1
XPNPEP2 BBOF1 RAB11FIP3 PRODH2 NAT8 AGMAT CLCN5 KL BHMT2 SLC23A1 SMIM24 SLC13A3 RBP5 BBOX1 SFXN2 PCK1 SLC3A1 SLC12A3 ALDH6A1 ALDOB CYP4A11 BHMT SLC23A3 AGXT2 DMGDH
ARHGAP24 ABHD14A-ACY1 MIOX NPHS2 TMEM174 SLC22A12 SLC16A9 MME FAM151A HAO2 ACSM2B SLC16A12 GIPC2 GLYATL1 ASB15 TINAG GATM GPAT3 PEPD SLC36A2 ENPP6 SLC7A13 SLC5A12 NPHS1 AK4
ACY1 PLCL1 ERICH4 WDR72 SLC6A19 PTH1R LOC102724652 FMO1 UGT2B7 DHDH SLC17A1 ALDH4A1 CRYAA MSRA SLC22A6 GGACT TMEM207 TMEM52B SLC7A9 CRYL1 PBLD SLC16A4 SLC5A10 SLC22A8 KIAA1191
